Organism: Homo sapiens
Source: Harmonizome dataset GO Biological Process Annotations 2025
Set type: biological process
Association: gene-biological process associations from curated gene annotations
Measurement: association by literature curation

Genes (31):
- APP (amyloid beta precursor protein)
- CALCR (calcitonin receptor)
- CCL3 (C-C motif chemokine ligand 3)
- CCL4 (C-C motif chemokine ligand 4)
- CDH13 (cadherin 13)
- CLEC7A (C-type lectin domain containing 7A)
- EDN1 (endothelin 1)
- EDN2 (endothelin 2)
- GPR62 (G protein-coupled receptor 62)
- GRM5 (glutamate metabotropic receptor 5)
- IAPP (islet amyloid polypeptide)
- LACRT (lacritin)
- NEUROD2 (neuronal differentiation 2)
- NMUR1 (neuromedin U receptor 1)
- NMUR2 (neuromedin U receptor 2)
- P2RX2 (purinergic receptor P2X 2)
- P2RX3 (purinergic receptor P2X 3)
- P2RX4 (purinergic receptor P2X 4)
- P2RX5 (purinergic receptor P2X 5)
- PCP4 (Purkinje cell protein 4)
- PDGFRA (platelet derived growth factor receptor alpha)
- PDGFRB (platelet derived growth factor receptor beta)
- PLCG2 (phospholipase C gamma 2)
- PRKCA (protein kinase C alpha)
- PRNP (prion protein (Kanno blood group))
- PTPRC (protein tyrosine phosphatase receptor type C)
- PTPRJ (protein tyrosine phosphatase receptor type J)
- RAMP3 (receptor activity modifying protein 3)
- SLC6A4 (solute carrier family 6 member 4)
- TRAT1 (T cell receptor associated transmembrane adaptor 1)
- TREM2 (triggering receptor expressed on myeloid cells 2)

Gene set: positive regulation of calcium-mediated signaling
Any process that activates or increases the frequency, rate or extent of calcium-mediated signaling. (Gene Ontology, GO_0050850)
Link: http://amigo.geneontology.org/amigo/term/GO:0050850
